Organism: Homo sapiens
Source: MSigDB 2026.2.Hs, GO biological process

Members (17):
NKG7 GZMB NME1 GSDME SRGN HMGB2 ANP32A GZMA LAMP1 GSDMB PRF1 BNIP3 SET TREX1 GZMK UBE4B APEX1

Gene list: GOBP_GRANZYME_MEDIATED_PROGRAMMED_CELL_DEATH_SIGNALING_PATHWAY
granzyme-mediated programmed cell death signaling pathway
Exact source: GO:0140507
